Relations of Homo sapiens GC in curated interaction databases, through Pathway Commons

GC interacts with ACTA1 (BIND/IntAct/DIP/BioGRID/HPRD) [PMID 2395459, 12048248, 12119014, 12554937]; ACTA2 (IntAct/BioGRID/HPRD) [PMID 12119014, 28514442, 33961781]; ACTB (IntAct/BioGRID) [PMID 28514442, 33961781]; ACTBL2 (IntAct/BioGRID) [PMID 28514442, 33961781]; ACTC1 (HPRD) [PMID 12452439]; AGPAT1 (BioGRID) [PMID 33961781]; BUB1B (IntAct/BioGRID) [PMID 32707033]; C3 (HPRD) [PMID 2824652]; CCND3 (BioGRID) [PMID 21988832]; CCR1 (BioGRID) [PMID 33961781]; CDC73 (IntAct/BioGRID/HPRD) [PMID 16169070]; CDK11A (IntAct/BioGRID) [PMID 32707033]; CLU (BioGRID) [PMID 24981860]; CP (BioGRID) [PMID 24981860]; CTSB (BioGRID) [PMID 26208400]; CUBN (BioGRID/HPRD) [PMID 11717447]; DDX31 (IntAct/BioGRID) [PMID 28514442, 33961781]; EGFL8 (BioGRID) [PMID 33961781]; FANCD2 (BioGRID) [PMID 31180492]; FGB (BioGRID) [PMID 24981860]; GNG8 (BioGRID) [PMID 33961781]; GRB2 (IntAct/BioGRID) [PMID 18230642, 18624398]; HBB (BioGRID) [PMID 24981860]; HP (BioGRID) [PMID 24981860]; HPX (BioGRID) [PMID 24981860].
GC interacts with HSP90AA1 (BioGRID) [PMID 31273033]; HYCC1 (IntAct/BioGRID) [PMID 28514442, 33961781]; HYPK (BioGRID) [PMID 23272104]; KLK10 (BioGRID) [PMID 33961781]; LCN1 (BioGRID) [PMID 24981860]; LRIF1 (BioGRID/HPRD) [PMID 16169070]; LRP2 (BioGRID/HPRD) [PMID 11717447]; LRRK2 (IntAct) [PMID 31046837]; MAPT (IntAct) [PMID 35063084]; MBNL1 (BioGRID) [PMID 33961781]; NR2F2 (IntAct/BioGRID) [PMID 28514442, 33961781]; NSD2 (IntAct/BioGRID) [PMID 24981860]; ORM1 (BioGRID) [PMID 24981860]; P2RX6 (BioGRID) [PMID 33961781]; PHF11 (BioGRID) [PMID 33961781]; PIK3R3 (IntAct/BioGRID) [PMID 18230642, 18624398]; POTEF (IntAct/BioGRID) [PMID 28514442, 33961781]; POTEI (IntAct/BioGRID) [PMID 28514442, 33961781]; POTEKP (IntAct/BioGRID) [PMID 28514442, 33961781]; PPP2R2A (IntAct/BioGRID) [PMID 26496610]; PRKN (BioGRID) [PMID 32929329]; PRR4 (BioGRID) [PMID 24981860]; RHBDD1 (BioGRID) [PMID 33961781]; RIF1 (IntAct) [PMID 16169070]; RPS6KA4 (IntAct/BioGRID) [PMID 32707033].
GC interacts with SARAF (BioGRID) [PMID 33961781]; SCGB1D1 (BioGRID) [PMID 33961781]; SERF2 (IntAct/BioGRID/HPRD) [PMID 16169070]; SERPINA1 (BioGRID) [PMID 24981860]; SERPINA3 (BioGRID) [PMID 24981860]; SNX27 (BioGRID) [PMID 33961781]; STATH (BioGRID) [PMID 24981860]; STRADA (IntAct/BioGRID) [PMID 32707033]; TF (BioGRID) [PMID 24981860]; UBE2U (BioGRID) [PMID 33961781].